Set: CEBPE-associated autoinflammation-immunodeficiency-neutrophil dysfunction syndrome ORPHA:566067
Species: Homo sapiens
Database: Enrichr library Orphanet Augmented 2021
Set type: genes associated with a disease
Resource: http://www.orphadata.org/

Genes (101):
AC018755, ADGRE3, ADGRG3, AIF1, APOBR, ARHGAP9, ARL11, ARRB2, BIN2, BPI, C11orf21, C16orf54, C19orf38, C3orf86P, CAMP, CCR2, CD244, CD300A, CD300C, CD300LB, CD300LF, CD33, CEACAM3, CEACAM4, CEBPE,
CFP, CLC, CLEC12A, CLEC4D, CSF3R, CST7, CXCR1, CXCR2, CYTH4, DEFA3, DEFA4, DOK2, DPEP2, FCGR3B, FCN1, FGR, FPR1, FPR2, FUT7, GAPT, GMFG, HCK, HCST, HK3, LAT2,
LILRA1, LILRA2, LILRA3, LILRA5, LILRB2, LRRC25, LST1, LYL1, MCEMP1, MNDA, MPO, MS4A3, MYO1F, NCF1, NCF1B, NCF1C, NCF4, NFAM1, NKG7, OR52K3P, OSCAR, P2RX1, PADI4, PEAK3, PILRA,
PRAM1, PROK2, PSTPIP1, RAB44, RASGRP4, RETN, RGS18, RNASE2, RNASE3, S100A12, S1PR4, SASH3, SIGLEC22P, SIGLEC5, SIGLEC7, SIGLEC9, SIRPB1, SIRPB2, SIRPD, SNX20, SPI1, TIPE2, TLR8, TREML2, TYROBP,
WAS
